Disease: early-onset Parkinson's disease
Species: Homo sapiens
Database: Alliance of Genome Resources disease annotations
Description: A Parkinson's disease characterized by onset of motor symptoms earlier than typically seen, usually prior to 50 years of age.
Identifier: DOID:0060894
Synonyms: early-onset Parkinson disease; young-onset Parkinson disease
Parent terms: is a Parkinson's disease
Child terms with annotated genes: Parkinson's disease 2 (2); Parkinson's disease 6 (5); Parkinson's disease 7 (1); Parkinson's disease 15 (1); Kufor-Rakeb syndrome (4); Parkinson's disease 19A (2); juvenile-onset Parkinson's disease (4); Parkinson's disease 23 (2); Parkinson's disease 20 (1); Parkinson's disease 25 (1); Waisman syndrome (1)
Evidence codes: IEA electronic annotation

Associated genes (9):
- SGIP1 (SH3GL interacting endocytic adaptor 1): implicated via orthology, IEA based on Sgip1 (Dme)
- SYNJ1 (synaptojanin 1): implicated via orthology, IEA based on unc-26 (Cel)
- PARK7 (Parkinsonism associated deglycase): implicated via orthology, IEA based on DJ-1α (Dme), dj-1β (Dme)
- FCHO1 (FCH and mu domain containing endocytic adaptor 1): implicated via orthology, IEA based on Sgip1 (Dme)
- PSEN2 (presenilin 2): implicated via orthology, IEA based on Psn (Dme)
- FCHO2 (FCH and mu domain containing endocytic adaptor 2): implicated via orthology, IEA based on Sgip1 (Dme)
- PSEN1 (presenilin 1): implicated via orthology, IEA based on Psn (Dme)
- SYNJ2 (synaptojanin 2): implicated via orthology, IEA based on unc-26 (Cel)
- PINK1 (PTEN induced kinase 1): implicated via orthology, IEA based on Pink1 (Dme), pink1 (Dre)

Further genes annotated to more specific terms (16):
- ATP13A2 (ATPase cation transporting 13A2)
- ATP13A3 (ATPase 13A3)
- ATP13A4 (ATPase 13A4)
- ATP13A5 (ATPase 13A5)
- DNAJC6 (DnaJ heat shock protein family (Hsp40) member C6)
- FBXO7 (F-box protein 7)
- GAK (cyclin G associated kinase)
- MFN1 (mitofusin 1)
- MFN2 (mitofusin 2)
- MTFP1 (mitochondrial fission process 1)
- MUL1 (mitochondrial E3 ubiquitin protein ligase 1)
- PRKN (parkin RBR E3 ubiquitin protein ligase)
- PTPA (protein phosphatase 2 phosphatase activator)
- RAB39B (RAB39B, member RAS oncogene family)
- VPS13A (vacuolar protein sorting 13 homolog A)
- VPS13C (vacuolar protein sorting 13 homolog C)
